PMC4196925-pone.0109760.s005.xlsx-Supp Table 1 Genes In Immune mo-JUNB Mod JUNB
Homo sapiens, Enrichr library Rummagene transcription factors

Study: PMC4196925
Set type: gene sets mined from supplementary tables of open-access papers
Resource: https://rummagene.com/

Genes (87):
AOC2, ARID4A, BRWD3, CASC3, CASS4, CD46, CDK19, CEBPB, CEP63, CFAP92, CPPED1, CREBBP, CSNK1G2, CTBS, DENND5A, DOCK5, DYNC1LI1, EPS15L1, ERF, FAS, FBRS, FBXL20, FOXO3, FRY, GAB2,
GAB4, GLUL, GOLGA2, H2AC18, H2AC19, H2AC20, H2AC21, H2BC18, H3-3A, H3-5, HECW2, HERC3, IDS, IFRD1, JUNB, KATNIP, KDM6B, KIAA0232, MAP2K4, MAP4K4, MED13L, MPPE1, MSL1, NCOA1, NDE1,
NEDD9, NHSL2, NUFIP2, OGFRL1, PANX2, PBX2, PHF20L1, PIAS1, PNRC1, PPP4R1, PSME3, RAF1, RAPGEF2, RNF24, RPGR, SEC14L1, SFN, SLC6A6, SOD2, SP3, SPAG9, SUSD6, TET2, TMCC1, TMCC3,
TMEM154, TMEM71, TNFRSF9, TREM1, TUT7, UBR2, UIMC1, USP4, WAC, WIPF2, XKR8, ZFYVE16
